Organism: Homo sapiens
Source: Gene Ontology annotations
Aspect: biological process
Evidence codes: IDA direct assay; IEA electronic annotation; ISS sequence or structural similarity

Genes annotated directly (8):
- CFLAR (CASP8 and FADD like apoptosis regulator): involved in, IEA
- HPN (hepsin): involved in, IDA PMID:15614436
- MDK (midkine): involved in, ISS; IEA
- PTN (pleiotrophin): involved in, ISS; IEA
- RTN4 (reticulon 4): involved in, ISS
- TNF (tumor necrosis factor): involved in, IEA
- TNFAIP3 (TNF alpha induced protein 3): involved in, IEA
- XBP1 (X-box binding protein 1): involved in, ISS

GO term: positive regulation of hepatocyte proliferation
Any process that activates or increases the frequency, rate or extent of hepatocyte proliferation.
Identifier: GO:2000347
Parent terms: is a positive regulation of epithelial cell proliferation; is a regulation of hepatocyte proliferation
Regulates: positively regulates hepatocyte proliferation
